Organism: Homo sapiens
Source: Harmonizome dataset GO Biological Process Annotations 2025
Set type: biological process
Association: gene-biological process associations from curated gene annotations
Measurement: association by literature curation

Genes (23):
FTO, INTS1, INTS10, INTS11, INTS12, INTS13, INTS14, INTS2, INTS3, INTS4, INTS5, INTS6, INTS7, INTS8, INTS9, MEPCE, MTREX, RBM7, RPAP2, SNAPC3, TUT1, USPL1, ZCCHC8

Gene set: snRNA metabolic process
The chemical reactions and pathways involving snRNA, small nuclear RNA, any of various low-molecular-mass RNA molecules found in the eukaryotic nucleus as components of the small nuclear ribonucleoprotein. (Gene Ontology, GO_0016073)
Link: http://amigo.geneontology.org/amigo/term/GO:0016073
